Organism: Caenorhabditis elegans
Source: WormBase phenotype annotations

Genes whose perturbation gives this phenotype (8):
- C02C6.16: (allele) WBPaper00065354
- ced-6 (Cell death protein 6): (allele) WBPaper00046306
- ced-7 (ABC transporter ced-7;ABC transporter domain-containing protein): (allele) WBPaper00046306
- dyn-1 (Dynamin): (allele) WBPaper00065354
- eff-1 (Protein kinase domain-containing protein): (allele) WBPaper00046306
- nrf-5 (Nose resistant to fluoxetine protein 5): (allele) WBPaper00046306
- psr-1 (Bifunctional arginine demethylase and lysyl-hydroxylase psr-1;JmjC domain-containing protein): (allele) WBPaper00046306
- ttr-52 (Transthyretin-like protein 52): (allele) WBPaper00046306

Phenotype: regenerative axonal fusion defective
Following axon damage, animals do not undergo axonal fusion after reconnection between the regrowing axon and its separated segment to the same extent as observed in control animals.
Identifier: WBPhenotype:0002365
Parent terms: is a axon regeneration defective
